HP_LIMITED_WRIST_EXTENSION
Homo sapiens, MSigDB 2026.2.Hs, Human Phenotype Ontology

Limited wrist extension

Exact source: HP:0006251

Members (5):
COL13A1, COLQ, GNE, LAMB2, PIEZO2
